respiratory system development
Canis lupus familiaris, Gene Ontology annotations

The progression of the respiratory system over time from its formation to its mature structure. The respiratory system carries out respiratory gaseous exchange.

Identifier: GO:0060541
Parent terms: is a system development; is a animal gross anatomical part developmental process
Child terms with annotated genes: lung development (25); nose development (6); trachea development (1); diaphragm development (3)
Aspect: biological process
Evidence codes: IEA electronic annotation

Genes annotated directly (1):
- LAMA1 (laminin subunit alpha 1): involved in, IEA

Further genes annotated to more specific terms (32):
EPAS1 ITGA3 DNAAF1 WFDC2 PDPN BMP4 SMCHD1 SIX4 SOX11 ALDH1A3 FOXF1 CTSH FGF10 CLDN18 WNT11 CHD7 TCF21 STRA6 PROX1 MSX1 NPHP3 NFIB ERRFI1 TBX2 FOXJ1
FBN1 MSC BMPR2 RCN3 PKDCC CCDC40 BAG6
